Set: regulation of developmental growth (GO:0048638)
Species: Drosophila melanogaster
Database: FlyEnrichr library GO Biological Process GeneRIF Predicted zscore
Set type: genes predicted for the term from their co-expression with genes already linked to it

Genes (121):
- 18w (18 wheeler)
- ab (abrupt)
- Act5C (Actin 5C)
- Ance (Angiotensin converting enzyme)
- ara (araucan)
- ato (atonal)
- B-H1 (BarH1)
- B-H2 (BarH2)
- bou (boudin)
- bowl (brother of odd with entrails limited)
- br (broad)
- Cad96Ca (Cadherin 96Ca)
- Cad99C (Cadherin 99C)
- CBP (sarcoplasmic calcium-binding protein)
- ci (cubitus interruptus)
- Cirl (Calcium-independent receptor for alpha-latrotoxin)
- crb (crumbs)
- CtBP (C-terminal Binding Protein)
- dac (dachshund)
- Dad (Daughters against dpp)
- dally (division abnormally delayed)
- Delta (delta)
- Dlish (Dachs ligand with SH3s)
- Dll (Distal-less)
- dlp (dally-like)
- Doc1 (Dorsocross1)
- Doc2 (Dorsocross2)
- dpp (decapentaplegic)
- drl (derailed)
- drm (drumstick)
- ds (dachsous)
- E(spl)m8-HLH (Enhancer of split m8, helix-loop-helix)
- ec (echinus)
- ed (echinoid)
- Egfr (Epidermal growth factor receptor)
- elB (elbow B)
- emc (extra macrochaetae)
- en (engrailed)
- Eph (Eph receptor tyrosine kinase)
- esn (espinas)
- exd (extradenticle)
- eya (eyes absent)
- eyg (eyegone)
- Fas3 (Fasciclin 3)
- fj (four-jointed)
- fng (fringe)
- ft (fat)
- fw (furrowed)
- fz (frizzled)
- fz2 (frizzled 2)
- Gfat1 (Glutamine:fructose-6-phosphate aminotransferase 1)
- Gli (Gliotactin)
- grh (grainy head)
- grn (grain)
- gukh (GUK-holder)
- H15 (H15)
- hbs (hibris)
- heph (hephaestus)
- hh (hedgehog)
- hid (head involution defective)
- hth (homothorax)
- ihog (interference hedgehog)
- Inx2 (Innexin 2)
- Inx3 (Innexin 3)
- jing (jing)
- kkv (krotzkopf verkehrt)
- knk (knickkopf)
- Lac (Lachesin)
- lbl (ladybird late)
- Lrt (Leucine-rich tendon-specific protein)
- mav (maverick)
- mid (midline)
- mirr (mirror)
- mth (methuselah)
- N (Notch)
- nkd (naked cuticle)
- noc (no ocelli)
- Nrg (Neuroglian)
- Nrx-IV (Neurexin IV)
- numb (numb)
- ogre (optic ganglion reduced)
- pk (prickle)
- PKD (Protein Kinase D)
- PlexB (Plexin B)
- Psi (P-element somatic inhibitor)
- pyd (polychaetoid)
- qsm (quasimodo)
- rn (rotund)
- robo2 (roundabout 2)
- rols (rolling pebbles)
- salm (spalt major)
- salr (spalt-related)
- sano (serrano)
- sas (stranded at second)
- sca (scabrous)
- sdk (sidekick)
- Sema2b (Semaphorin 2b)
- Ser (Serrate)
- shf (shifted)
- shg (shotgun)
- sinu (sinuous)
- sn (singed)
- so (sine oculis)
- sog (short gastrulation)
- Sp1 (Sp1)
- ss (spineless)
- stan (starry night)
- tara (taranis)
- TBPH (TAR DNA-binding protein-43 homolog)
- TfAP-2 (Transcription factor AP-2)
- tkv (thickveins)
- tnc (tenectin)
- Toll-7 (Toll-7)
- Tollo (tollo)
- trn (tartan)
- uif (uninflatable)
- vari (varicose)
- vg (vestigial)
- wg (wingless)
- wnd (wallenda)
- Wnt5 (Wnt oncogene analog 5)
